# Increased Macrophage Cytokine Production MP:0011078

Organism: Mus musculus
Source: Enrichr library MGI Mammalian Phenotype Level 4 2024
Set type: genes associated with a phenotype
Resource: http://www.informatics.jax.org/

Genes (10):
- Nfil3 (nuclear factor, interleukin 3, regulated)
- Fos (Fos proto-oncogene, AP-1 transcription factor subunit)
- Il1r2 (interleukin 1 receptor, type II)
- Rc3h2 (ring finger and CCCH-type zinc finger domains 2)
- Dusp11 (dual specificity phosphatase 11 (RNA/RNP complex 1-interacting))
- Il17b (interleukin 17B)
- Trim8 (tripartite motif-containing 8)
- Ddx46 (DEAD box helicase 46)
- Atg16l1 (autophagy related 16 like 1)
- Cuedc2 (CUE domain containing 2)
